Organism: Homo sapiens
Source: miEAA, GO Annotations indirect mature

microRNAs (6):
- hsa-miR-124-3p
- hsa-miR-1302
- hsa-miR-3122
- hsa-miR-3913-5p
- hsa-miR-4298
- hsa-miR-552-5p

microRNA set: intermediate filament-based process (GO:0045103)
